Organism: Mus musculus
Source: miEAA, miRTarBase mature

microRNAs (14):
- mmu-miR-129-1-3p
- mmu-miR-129-2-3p
- mmu-miR-129-5p
- mmu-miR-149-5p
- mmu-miR-1896
- mmu-miR-1933-5p
- mmu-miR-3064-5p
- mmu-miR-3085-3p
- mmu-miR-3110-5p
- mmu-miR-3470a
- mmu-miR-490-5p
- mmu-miR-5101
- mmu-miR-5125
- mmu-miR-669b-5p

microRNA set: Gprc5c
